GO term: 3-demethoxyubiquinol 3-hydroxylase activity
Species: Aspergillus nidulans FGSC A4
Database: Gene Ontology annotations
Description: Catalysis of the reaction: a 6-methoxy-3-methyl-2-all-trans-polyprenyl-1,4-benzoquinol + donor-H2 + O2 = acceptor + a 3-demethylubiquinol + H2O.
Identifier: GO:0008682
Parent terms: is a monooxygenase activity; is a oxidoreductase activity, acting on paired donors, with incorporation or reduction of molecular oxygen
Aspect: molecular function
Evidence codes: IEA electronic annotation

Genes annotated directly (1):
- COQ7: enables, IEA
